# NRL (neural retina leucine zipper)

Organism: Homo sapiens
Source: ChEA3 tissue library, muscle
Content: genes co-expressed with the factor in samples of this tissue

Co-expressed genes (300):
PRADC1 TMEM203 RPP25L ZNF511 MAF1 NUDT8 FAM89B ZNF524 MRPL38 UBL4A SLC25A11 FASTK NT5M MRPS24 CYC1 HSD17B8 NDUFS3 ATG4D SNRNP25 SNAPIN PXMP2 RILP MRPL34 MESP1 ENDOG
ALKBH7 C11orf71 ST3GAL3 PDCD2L DEXI BORCS6 BCL7B SURF1 UBL7 LTAP1 HCCS TUSC2 MRPL16 TACO1 DUSP13B PTGES2 ESRRA ASB13 FBXO6 LSM10 PGP C3orf18 DBNDD2 UCK1 SIRT4
MRPS18B CPTP FITM1 CHCHD4 ECHS1 UQCRFS1 SMDT1 LMO1 EMC6 NLRX1 ACADS PAM16 AIMP2 KCTD2 LIN7B SIRT3 PRSS56 TOMM40L PLAAT1 THAP11 MRPL15 LIPT2 PMF1 BAG1 ECSIT
RP11-178C3.1 ORAI1 ABHD14A C16orf86 GTPBP6 C19orf47 ZMYND12 CISD3 LYRM9 ERI3 TMEM11 DECR2 COQ3 CLYBL NDUFB10 MB MRPL58 BTBD6 KBTBD4 COX5A MRPL41 NDUFA8 AURKAIP1 NDUFB7 ARAF
MACROD1 DCXR MRPS7 RAMP1 POLR3GL COQ2 ASB12 PEX5 MCRIP2 TMEM143 DHPS ACTR1B XTBD1 THEM6 MDH2 SHISA4 ATP5MC1 ECI1 GTF3A CUEDC2 COQ9 MICOS13 DDO PWWP2B RSAD1
FAM50B SDHB LRRC20 HIBADH RTN4IP1 MTFR1L CATSPER3 BABAM1 NDUFS8 STARD10 DUSP28 PREB THAP7 MSRB1 PHYH NDUFAB1 NDUFS2 USF2 TRIM50 UBAC1 PLPP7 HDAC11 FXYD1 ALDH4A1 ZNF784
NDUFB11 SUCLG1 RP5-1028K7.3 GAMT MARCHF2 MPC1 ATPAF2 FUNDC2 MAP3K10 HSF1 POLR2J MOB2 DUSP26 EEFSEC IFRD2 IMPA2 MECR DHRS7C ATP5F1D C19orf12 NCBP2AS2 PPM1J ZC3HC1 SLC35A4 DVL1
ATPAF1 KEAP1 IDH3B CACNG6 R3HCC1 LDHD ZNF358 PEBP1 FOXO4 DNASE1L1 AC007325.4 SPR ATP6V1E2 NGRN CCDC28B FUZ TMEM186 ISOC2 TMEM177 MRPL12 ZNF853 QDPR HCFC1R1 HADH DCAF11
GOT2 SCN1B KLHDC3 SLC41A3 TLE5 ZNF672 CHMP6 MRPL14 NKAIN1 SH2B2 TRPT1 STK25 NMNAT3 TMIE PAQR4 SRRD KRT8P12 COQ6 MUL1 COX8A SDR39U1 SPSB3 POPDC3 CNBD2 DDX28
MRPS16 COX6A2 FBXW5 DYNLL2 MIF4GD GYG1 SLC25A20 DGCR6L ATP23 C6orf136 AVPR2 CIAO2B SLC25A38 SDHD SAMM50 DMAC1 CRAT PDK2 FECH COX4I2 NDUFV1 PMVK LYSMD2 FAM220A ACAD8
COX10 HSPB2 SMCO1 RAB5IF MTLN HIGD1B SMIM20 DNAJA3 SPATA2 UQCRC1 DMTN LSMEM1 ARL2 TMEM38A SFXN4 HMBS COQ10A PPP1R3F YIPF7 SEPHS1P6 MLX RITA1 MTX2 VPS4A SLC25A4
TST UPK3A NECAB3 NHLRC1 CKM ECHDC3 DUSP29 PTGES3L PAQR9 NIPSNAP2 FZD9 DEDD TMEM52 EIF2B5 RP11-73M18.2 ACY1 ILRUN CFAP46 GCDH MCAT EIF4EBP3 HAX1 BCKDHA RAB4A TXN2
